GO term: glycerol transmembrane transport
Species: Canis lupus familiaris
Database: Gene Ontology annotations
Description: The directed movement of glycerol across a membrane. Glycerol is 1,2,3-propanetriol, a sweet, hygroscopic, viscous liquid, widely distributed in nature as a constituent of many lipids.
Identifier: GO:0015793
Parent terms: is a polyol transmembrane transport; is a carbohydrate transmembrane transport
Aspect: biological process
Evidence codes: IBA biological aspect of ancestor; IEA electronic annotation; ISS sequence or structural similarity

Genes annotated directly (7):
- AQP1 (aquaporin 1): involved in, ISS; IEA
- AQP10 (aquaporin 10): involved in, IBA; IEA
- AQP11 (aquaporin 11): involved in, IEA
- AQP2 (aquaporin 2): involved in, IEA
- AQP3 (aquaporin 3): involved in, IBA; IEA
- AQP7 (aquaporin 7): involved in, IEA
- AQP9 (aquaporin 9): involved in, IBA; IEA
